# PAX8 (paired box 8)

Organism: Homo sapiens
Source: ChEA3 tissue library, muscle
Content: genes co-expressed with the factor in samples of this tissue

Co-expressed genes (300):
FAM187A, L3HYPDH, RAET1E, CDYL2, DMBT1, FLVCR2, RP4-777O23.3, CH17-385C13.2, SEC22B, FAM86C1P, AC093616.4, CBR3, FAM86DP, TMF1, ADAT1, ANKRD18CP, RP3-461F17.3, SHQ1, RCN1, REP15, CSNK1G1, PFN1P8, THSD1, IFT70B, PSCA,
ZNF600, RP11-611O2.3, SLC22A4, FAM86HP, TNFRSF10A, MFSD2A, CCL27, ATG101, AC007272.3, RP11-481L19.2, RP11-295P9.13, RIOX1, BRD3OS, UGDH, TP53TG3D, FMNL1, AC009237.8, H2BP1, DNAAF19, PGAM1P7, RP11-686D22.7, NOL10, LA16C-60H5.7, UBASH3B, GJA9,
AC108938.5, GPR68, SMIM15, PMM2, SERPINB8, RP11-872D17.8, PCED1B, EPGN, ZNF267, ATP6V1C1, KLRA1P, IL36RN, MAP1A, CAPN2, LINC03124, ALG10, AC098614.2, ACSL4, RP11-453E17.3, RFX8, DUXAP8, CTD-2547E10.6, CHST4, KCTD14, BBOF1,
MFSD1, RP11-266K4.1, ANXA1, RIPK1, GLYCTK, AC093724.2, PLA2G4A, RP11-214K3.25, HNRNPCP2, GRAMD2B, PTPN12, PLEKHG5, EEF2KMT, IFT57, SERHL2, EXO5, FER1L6, BEND3P1, HSPA12A, GLB1L, RPL23AP51, CD27, WHR1, UBXN8, AIRE,
STARD13, RBM8B, GPAA1P2, CYP19A1, HTR7P1, HSPA14, STX2, VDR, FADS3, CASP3, ETDB, PTGR1, RP11-1223D19.1, C3orf38, ZNF337, PABPC1P4, GPR78, RP11-145E5.5, PLOD2, SP140, CLIC4, FAM86EP, RRN3P2, FBXW10B, AC016582.2,
SPCS3, FAM91A1, UBE2Q2P16, CDRT15, ZFP90, AC025335.1, FBXW8, RP11-475I24.9, SHF, PA2G4P4, MICE, AC005779.2, H3P4, SLC25A32, GLUD1P2, DASS-23B5.1, S100A16, ULK4, RP11-340E6.1, DNAAF11, TMED6, CHFR, MIPEPP3, RP11-55J15.2, SLC25A24,
RBFA, TTC24, SH2D4A, RP11-89K11.1, ANO10, CD99P1, POM121L9P, SERPINB7, TMED7-TICAM2, DEFB109D, LAP3, CCIN, ADTRP, FOLR1, ATE1OSP, RP11-697N18.3, ZNF560, CSNK1A1, RP11-495P10.10, CDK3, RP11-262H14.11, LMLN, SH2B3, HNRNPA1P10, TEN1,
FADD, TRMT112P5, SLC38A5, S100A13, RP3-511B24.5, SCAMP1, KTI12, ERVK3-1, RP11-561B11.2, IDSP1, RP11-10K17.3, RP11-508N22.9, ENPP7P4, STRIP1, CEP164P1, ACO1, AC007389.1, TRIM26BP, CDK2AP1, RP11-763B22.3, C6orf15, PTPN22, CTD-2331H12.8, AC092835.2, MGAT2,
CCZ1B, GS1-259H13.13, DEFB109B, ZNF816, DIRC1, PGA4, CYLD, SNX29P1, PLIN3, IGSF23, IFT38, CFAP206, SNAP23, SMURF2P1, RP11-403P17.5, ABHD17C, PDXDC1, FDPS, RPS21P4, OR2A1, NOL12, SLC22A31, RPSAP41, PVR, PSMD5,
DEFB109A, GPR79P, EMG1, DNAAF4, ALDH3B1, ZBTB45P1, NECAP2, RAB40AL, KRT80, EXOSC3, SLC35G2, NBPF5P, UBE2Q2P6, DCLK1, RP11-113D6.10, SLC9A7, PLGLB2, FKTN, SLFN12, ETF1, RCN1P2, LRRC37A17P, RECQL, ZBTB32, PRUNE2,
RP11-495P10.9, CH17-478G19.2, RP11-119D9.4, RP4-614O4.11, LMO7DN, HES6, USP3, LIMA1, UBE2Q2, AP3B1, GFPT2, WDR70, PRIM2, IFITM4P, RP11-343C2.9, RP11-403I13.4, SMIM2, ACMSD, CDC16, AC090958.5, OR5BA1P, RP11-27I1.4, SCN8A, PFN1P3, AMMECR1L,
SERPINB4, PDZK1, OR52V1P, SLC25A51, ZNF883, MGAM2, CARS1, EFHD2, STK10, OXCT2P1, GMPR2, AZIN2, STPG4, MILR1, ZNF215, HPCAL1, MYMK, FUT4, RP11-141C7.5, RAB40A, PIPOX, CTSZ, NCBP2, NME2P1, RP11-77K12.5
